Organism: Caenorhabditis elegans
Source: WormBase anatomy annotations

Genes expressed here (3):
- ref-2 (Zinc finger transcription factor ref-2): WBPaper00005355
- lin-17 (Frizzled-4): WBPaper00027345
- lin-39 (Homeobox protein lin-39): WBPaper00001767

Structure: P4.p male
descendent cell of post-embryonic blast cell P4, posterior, in male.
Identifier: WBbt:0008116
Parent terms: is a P4.p; is a hyp7 precursor cell
